GO term: negative regulation of signal transduction
Species: Drosophila melanogaster
Database: Gene Ontology annotations
Description: Any process that stops, prevents, or reduces the frequency, rate or extent of signal transduction.
Identifier: GO:0009968
Synonyms: down regulation of signal transduction; down-regulation of signal transduction; downregulation of signal transduction
Parent terms: is a regulation of signal transduction; is a negative regulation of cell communication; is a negative regulation of signaling; is a negative regulation of response to stimulus
Regulates: negatively regulates signal transduction
Child terms with annotated genes: negative regulation of cytokine-mediated signaling pathway (5); negative adaptation of signaling pathway (4); negative regulation of Wnt signaling pathway (48); negative regulation of vascular endothelial growth factor receptor signaling pathway (7); negative regulation of fibroblast growth factor receptor signaling pathway (8); negative regulation of insulin-like growth factor receptor signaling pathway (1); negative regulation of G protein-coupled receptor signaling pathway (20); negative regulation of Notch signaling pathway (44); negative regulation of Toll signaling pathway (19); negative regulation of sevenless signaling pathway (5); negative regulation of smoothened signaling pathway (59); negative regulation of insulin receptor signaling pathway (31); negative regulation of peptidoglycan recognition protein signaling pathway (46); negative regulation of transmembrane receptor protein serine/threonine kinase signaling pathway (44); negative regulation of torso signaling pathway (7); negative regulation of ERBB signaling pathway (40); negative regulation of intracellular signal transduction (151); negative regulation of neuronal signal transduction (1); negative regulation of receptor signaling pathway via STAT (20); negative regulation of apoptotic signaling pathway (22); negative regulation of semaphorin-plexin signaling pathway (1)
Aspect: biological process
Further genes annotated only to more specific terms: 433
Evidence codes: IBA biological aspect of ancestor; IEA electronic annotation; IMP mutant phenotype

Genes annotated directly (2):
- CG2182 (uncharacterized protein): involved in, IBA
- Apc2 (Adenomatous polyposis coli 2): involved in, IMP PMID:10491393

Genes annotated directly: involved in, IEA (9):
chrb, Csk, pont, rept, scyl, Src42A, Src64B, Ufd4, wmd
